# endothelin B receptor binding

Organism: Bos taurus
Source: Gene Ontology annotations
Aspect: molecular function
Evidence codes: IBA biological aspect of ancestor; IEA electronic annotation

Binding to an endothelin B receptor.

Genes annotated directly (2):
- EDN1 (endothelin 1): enables, IBA; IEA
- EDN2 (endothelin 2): enables, IEA; IBA

Identifier: GO:0031708
Parent terms: is a bombesin receptor binding
